Gene set: oligomenorrhea
Species: Homo sapiens
Database: Harmonizome dataset HPO Gene-Disease Associations
Description: Infrequent menses (less than 6 per year or more than 35 days between cycles). (Human Phenotype Ontology, HP_0000876)
Link: http://compbio.charite.de/hpoweb/showterm?id=HP:0000876
Set type: phenotype
Association: gene-phenotype associations by mapping disease genes to disease phenotypes
Measurement: association by data aggregation

Genes (9):
NDN, H6PD, RNF216, PRLR, PPARG, PLIN1, AIP, PPP1R3A, SNRPN
